# Ro-0505124

Organism: Homo sapiens
Source: Probes & Drugs

Targets (7):
- ACAD11 (acyl-CoA dehydrogenase family member 11): inhibitor; biochemical pActivity 6.86
- CCND1 (cyclin D1): biochemical pActivity 4.7
- CDK4 (cyclin dependent kinase 4): inhibitor; biochemical pActivity 7.7
- COQ8A (coenzyme Q8A): inhibitor; biochemical pActivity 6.03
- JAK2 (Janus kinase 2): inhibitor; biochemical pActivity 7.3
- STK36 (serine/threonine kinase 36): inhibitor
- TBK1 (TANK binding kinase 1): biochemical pActivity 6.34
